# MLST8

Organism: Homo sapiens
Source: miEAA, NPInter precursor

microRNAs (2):
- hsa-mir-4326
- hsa-mir-206
